Organism: Homo sapiens
Source: Harmonizome dataset CTD Gene-Disease Associations
Set type: disease
Association: gene-disease associations by manual literature curation
Measurement: association by literature curation

Genes (18):
- EPX (eosinophil peroxidase)
- CXCL8 (C-X-C motif chemokine ligand 8)
- ICAM1 (intercellular adhesion molecule 1)
- IL1B (interleukin 1 beta)
- IL6 (interleukin 6)
- SELE (selectin E)
- TNF (tumor necrosis factor)
- NR3C1 (nuclear receptor subfamily 3 group C member 1)
- PPARG (peroxisome proliferator activated receptor gamma)
- NOS2 (nitric oxide synthase 2)
- VCAM1 (vascular cell adhesion molecule 1)
- IL5 (interleukin 5)
- IFNG (interferon gamma)
- CCL2 (C-C motif chemokine ligand 2)
- CCL3 (C-C motif chemokine ligand 3)
- IL10 (interleukin 10)
- CYP3A5 (cytochrome P450 family 3 subfamily A member 5)
- IL4 (interleukin 4)

Set: Pulmonary Eosinophilia
Link: http://ctdbase.org/detail.go?type=disease&acc=MESH:D011657
